systemic acquired resistance, salicylic acid mediated signaling pathway
Arabidopsis thaliana, Gene Ontology annotations

The series of molecular signals mediated by salicylic acid involved in systemic acquired resistance.

Identifier: GO:0009862
Synonyms: salicylic acid mediated signaling pathway (systemic acquired resistance); systemic acquired resistance, salicylic acid mediated signalling pathway
Parent terms: is a salicylic acid mediated signaling pathway; part of systemic acquired resistance
Aspect: biological process
Evidence codes: IBA biological aspect of ancestor; IDA direct assay; IEA electronic annotation; IEP expression pattern; IMP mutant phenotype; IPI physical interaction; NAS non-traceable author statement; TAS traceable author statement

Genes annotated directly (21):
- AGD2: acts upstream of or within, IMP PMID:11532166 | involved in, IEA
- AHBP-1B (bZIP transcription factor family protein): acts upstream of or within, TAS PMID:15821979 | involved in, IDA PMID:17172357; IBA
- ALD1 (AGD2-like defense response protein 1): involved in, IMP PMID:14729919; IEA
- AT3G48080 (alpha/beta-Hydrolases superfamily protein): involved in, NAS PMID:22072959; IBA
- AT4G26120 (Ankyrin repeat family protein / BTB/POZ domain-containing protein): involved in, IEA
- AT5G65600 (Concanavalin A-like lectin protein kinase family protein): acts upstream of or within, IMP PMID:28696275
- DIR1 (Bifunctional inhibitor/lipid-transfer protein/seed storage 2S albumin superfamily protein): involved in, IMP PMID:12353036; IBA
- EDS1 (alpha/beta-Hydrolases superfamily protein): involved in, IMP PMID:11574472; IMP PMID:16040633; NAS PMID:22072959; IBA
- EMB3142 (nuclear pore complex protein (DUF3414)): acts upstream of or within, IMP PMID:10796016
- HDS (4-hydroxy-3-methylbut-2-enyl diphosphate synthase): acts upstream of or within, IMP PMID:16167903
- LSD1 (LSD1 zinc finger family protein): acts upstream of or within, IEP PMID:11844114 | involved in, IBA
- MKK7 (MAP kinase kinase 7): acts upstream of or within, IMP PMID:17908155
- MPK4 (MAP kinase 4): acts upstream of or within, TAS PMID:12119167; IMP PMID:16813576
- NPR1 (regulatory protein (NPR1)): acts upstream of or within, TAS PMID:11418339; TAS PMID:9019406 | involved in, IMP PMID:11607555; IDA PMID:17172357; IEA
- NPR3 (NPR1-like protein 3): involved in, IEA
- NPR4 (NPR1-like protein 4): involved in, IEA
- PAD4 (alpha/beta-Hydrolases superfamily protein): acts upstream of or within, TAS PMID:10557364; IMP PMID:11574472 | involved in, IMP PMID:10796016; IMP PMID:11574472; NAS PMID:22072959; IBA
- SAG101 (senescence-associated gene 101): involved in, IMP PMID:16040633; NAS PMID:22072959
- SNC1 (TIR-NBS-LRR class disease resistance protein): acts upstream of or within, IMP PMID:11605952
- TGA3 (transcription factor TGA3): acts upstream of or within, IPI with NPR1 PMID:10659709 | involved in, IBA
- WRKY70 (WRKY DNA-binding protein 70): acts upstream of positive effect, IMP PMID:16623907 | involved in, IBA

Genes annotated directly: involved in, IBA (5):
- AT5G48490 (Bifunctional inhibitor/lipid-transfer protein/seed storage 2S albumin superfamily protein)
- AT3G01327 (ECA1-like gametogenesis related family protein)
- AT3G52130 (Bifunctional inhibitor/lipid-transfer protein/seed storage 2S albumin superfamily protein)
- OBF5 (OCS-element binding factor 5)
- TGA6 (TGACG motif-binding factor 6)

Complexes and other annotated entities (6):
- EDS1-PAD4-SAG101 complex, variant EDS1: involved in, NAS PMID:22072959
- EDS1-SAG101 complex, variant EDS1: involved in, IMP PMID:16040633
- EDS1-PAD4 complex, variant EDS1: involved in, IMP PMID:11574472
- TGA2-NPR1 complex: involved in, IDA PMID:17172357
- TGA2 complex: involved in, IDA PMID:17172357
- EDS1-PAD4-SAG101 complex, variant EDS1B: involved in, NAS PMID:22072959
